Organism: Homo sapiens
Source: Probes & Drugs

Targets (4):
- CYP2C8 (cytochrome P450 family 2 subfamily C member 8): biochemical pActivity 5.8
- EGLN1 (egl-9 family hypoxia inducible factor 1): cellular pActivity 9.0
- EGLN2 (egl-9 family hypoxia inducible factor 2): cellular pActivity 9.0
- EGLN3 (egl-9 family hypoxia inducible factor 3): cellular pActivity 7.85

Compound: MK-8617
